microRNA set: positive regulation of cyclin-dependent protein serine/threonine kinase activity
Species: Homo sapiens
Database: miEAA, miRPathDB GO Biological process mature

microRNAs (30):
hsa-let-7a-3p hsa-let-7b-5p hsa-miR-133b hsa-miR-135a-5p hsa-miR-138-5p hsa-miR-146a-5p hsa-miR-152-3p hsa-miR-155-5p hsa-miR-184 hsa-miR-195-5p hsa-miR-196b-5p hsa-miR-198 hsa-miR-200b-3p hsa-miR-200c-3p hsa-miR-206 hsa-miR-26a-5p hsa-miR-27a-3p hsa-miR-27a-5p hsa-miR-27b-3p hsa-miR-29a-3p hsa-miR-29b-3p hsa-miR-429 hsa-miR-451a hsa-miR-503-5p hsa-miR-574-3p
hsa-miR-6132 hsa-miR-6730-3p hsa-miR-6836-5p hsa-miR-708-5p hsa-miR-877-5p
